response to aluminum ion
Homo sapiens, Gene Ontology annotations

Any process that results in a change in state or activity of a cell or an organism (in terms of movement, secretion, enzyme production, gene expression, etc.) as a result of an aluminum ion stimulus.

Identifier: GO:0010044
Synonyms: response to aluminium ion; response to aluminum
Parent terms: is a response to metal ion
Child terms with annotated genes: cellular response to aluminum ion (1)
Aspect: biological process
Evidence codes: IEA electronic annotation

Genes annotated directly (2):
- ALAD (aminolevulinate dehydratase): involved in, IEA
- LONP1 (lon peptidase 1, mitochondrial): involved in, IEA

Further genes annotated to more specific terms (1):
- BECN1 (beclin 1)
